neurogenic scapuloperoneal syndrome Kaeser type
Homo sapiens, Rat Genome Database disease ontology annotations

A myopathy characterized by adult onset of foot dorsiflexor weakness, peroneal muscle weakness, scapuloperoneal weakness, and shoulder girdle muscle atrophy that has material basis in heterozygous mutation in DES on chromosome 2q35.

Identifier: DOID:0111551
Synonyms: Kaeser syndrome; scapuloperoneal syndrome, neurogenic type, of Kaeser; scapuloperoneal syndrome type Kaeser; SCPNK; Stark-Kaeser syndrome
Parent terms: is a autosomal dominant disease; is a spinal muscular atrophy; is a myopathy; is a Nervous System Heredodegenerative Disorders
Evidence codes: EXP inferred from experiment; IAGP association of genotype and phenotype

Genes annotated directly (1):
- DES (desmin): EXP from CTD; IAGP from ClinVar; IAGP from OMIM; 12 more
